Organism: Homo sapiens
Source: KEA3, STRING library
Content: functional partners from STRING

Associated proteins (456):
CSNK2B, GEMIN5, FBXW7, KIF11, LRRTM2, KLHDC9, PDCD6IP, PPP2R5D, CAP1, PDE4A, PRKAA1, NMNAT2, MCM4, EIF2S1, DUSP6, SRPX, UPF3A, E2F4, RGS18, CD274, SMG1, NUP35, RAP1GAP, IL4, KIF23,
SDF2, C1GALT1C1, TMF1, CDKN3, DUSP9, PGK1, SENP6, PSMD9, ACTN1, C1QBP, SLC27A4, AP3D1, PEX5L, SLC35D1, CCNB3, ADAR, TNFAIP3, TYW2, SDF2L1, INSL4, SSR2, ISCU, LEPR, RAB6A, MSH2,
FLT3LG, GPR149, PSMC1, PDGFRA, VEGFA, PRKAB2, ETNK2, FBXL7, DPY19L2, EHMT2, PRKAR1A, DUSP29, NOD1, ATP9B, PNPLA8, NUCB1, VAMP1, AMFR, UNG, ASPM, LPP, PRKAA2, CD19, PDGFA, GRB2,
YWHAH, PTEN, ATAD5, CCNA1, UBE2L3, FOXO3, NOD2, SAT1, ORMDL1, NAV1, MCM7, HACD4, CACNA2D3, IL23R, AKAP17A, NHERF2, RAD54L, CD46, INS, PPP2R2C, MLH1, TP53, PGBD5, DUSP16, SSH1,
OLIG3, STYXL1, DCTN4, CENPW, MED26, TNS2, DUSP15, RAD51, DUSP10, GABRB2, PLK4, E2F3, SERBP1, MCM10, ZNF423, GIN1, GJC1, EXO1, TAFA3, TNPO1, IGF1, HACD2, PIK3R1, CDT1, CENPC,
IRGM, E2F1, CDKN2A, RNF139, S1PR2, SLC33A1, TNS4, FASTKD5, ANKRD2, TNPO2, ABTB1, SLC27A1, GJD3, E2F6, EZH2, CCR2, RNASE3, SYDE2, DNAJC25, RAD54B, EI24, SAA2-SAA4, IL5, DUSP8, WDFY1,
STRN3, SUCLG1, PIK3R2, CDK16, TAX1BP1, ESPL1, GUK1, EXOC3L4, PLK1, PLK5, CNTNAP4, GOLIM4, NRIP2, IRS1, TNFSF10, SIRT6, FBXO9, MSRB3, RHEBL1, DYNC1I2, MLLT1, BRCA2, ORC1, GNPTAB, OR11L1,
ACSL4, DMBX1, CCNF, PPP2R2D, GMDS, TNS1, ARRB1, PDZD11, PPP6C, EPB41, TMPRSS9, CTSL, SSH3, RBM10, COLGALT2, PI3, BUB1, CALCRL, HIVEP3, EIF4E2, ORC2, DUSP12, BIRC6, EGF, SH3GL3,
GALNS, PARS2, NSD1, RTRAF, STYX, CACNG2, BRCA1, ZNF572, CRYL1, SASS6, CAP2, MTOR, FAM168A, CTNNB1, DAGLB, PKP3, KCNN1, PRDM12, ZNF559, HACD1, RNF145, SFT2D2, TIMM22, ANTXR1, USP7,
IFI30, PDE4B, PIK3CG, DUSP23, UBE2E3, PPARG, NOP53, MYC, BMPR1A, MAT2A, FOXO1, HIF1A, ITGAE, DNAI2, CD8A, RUSC2, DAXX, C2CD5, GAK, CLIP1, NXNL1, SLC25A3, CDC14A, NSD2, FBXO3,
WDFY2, MRPS31, CCNB2, E2F2, STK11, PRPSAP2, DUSP19, TP73, DBNL, PPP2R2A, CCNA2, SNRPB, SPG21, TBC1D17, OR4D10, RCAN2, SSH2, BMP2, CCT7, IQSEC1, DLG1, RBM25, SLC40A1, CACNA1A, OR6F1,
GUCY1A1, LGALS3, NECAB2, NOTCH1, SLC33A2, DNAJC6, BAZ2B, ASF1A, DYNC1I1, ATXN1, DUSP2, CHAF1B, HMCN2, CALCR, APEX1, EZH1, FRMD1, PLK2, RAP1GAP2, ASF1B, EIF2S2, CLIP2, WFDC2, TNS3, RXFP2,
DPY19L3, RNF11, MYO9B, CCND1, BTN3A3, CKAP4, NEDD4, DCTN1, AK2, HACD3, DUSP21, YWHAE, PLCG1, NHERF1, RAB31, PIGO, ZNF777, PRKAR1B, RARA, XRCC6, DUSP28, ICMT, MON2, POLA1, CACNA2D1,
DUSP26, WDR64, A1BG-AS1, NF1, DUSP7, ENSA, YJU2, ELAVL3, DUSP3, YWHAZ, RFX2, HMCN1, B3GLCT, KRAS, SLC6A4, BTNL9, PLK3, CABIN1, ARPP21, QRICH1, DNAH3, RPE65, SCN10A, DUSP5, WWC3,
PPP2R2B, RLN3, STYXL2, INSL6, DPY19L1, IL12RB1, PTPDC1, MARF1, MCM5, RBM8A, ATN1, NAIF1, CDC25C, NSD3, PIK3CA, CCNJL, CDC6, HUWE1, EPM2A, TMEM245, PARP1, TKTL1, ELAVL4, DUSP1, DUSP22,
USF2, PIGQ, GUCY1B1, MAGI2, CASP9, ARHGEF7, DUSP18, ARPP19, CHEK2, PDE4D, NEK11, CDKN2D, CRYBB2, TDRD9, PRX, DUSP13B, TPTE, PTK2, DPYSL3, MCRIP1, MAPK8IP3, NR2F6, STAT4, ETS2, MAGI3,
XRCC5, COLGALT1, PPP1R1A, AKT1S1, TPPP, TPTE2, NRGN, BSN, TRIP6, CDC14B, SHC1, CATSPERZ, GPD2, MASTL, MAGI1, COL5A3, BCAM, MAT1A, MARCHF1, RABGAP1, FANCD2, CCNB1, DLG5, MELK, DUSP4,
FNDC3A, HFM1, RPL7L1, NEURL1B, CSNK2A1, SERINC3, DUSP14, USF1, APEX2, PPP1R9A, E2F5, CDKN1B, TTK, DAB2, WFDC1, PPP1R1B, LMF2, OR14A16, PTGR2, RXFP1, DOLPP1, DPY19L4, SARAF, CDC25B, RXFP4,
AAK1, MRPS14, PPP2R3A, C1GALT1, EIF3K, TRAF1

Kinase: MAST3 (microtubule associated serine/threonine kinase 3)
